Organism: Canis lupus familiaris
Source: Gene Ontology annotations
Aspect: biological process
Evidence codes: IBA biological aspect of ancestor; IEA electronic annotation

Genes annotated directly (1):
- OTOF (otoferlin): involved in, IBA

Genes annotated directly: involved in, IEA (6):
ATOH7 CHRNA10 CHRNA9 SCN11A UCN USP53

Further genes annotated to more specific terms (6):
- CNTNAP2 (contactin associated protein 2)
- HTT (huntingtin)
- NEUROG1 (neurogenin 1)
- NRXN2 (neurexin 2)
- STRA6 (signaling receptor and transporter of retinol STRA6)
- TIFAB (TIFA inhibitor)

GO term: response to auditory stimulus
Any process that results in a change in state or activity of a cell or an organism (in terms of movement, secretion, enzyme production, gene expression, etc.) as a result of an auditory stimulus.
Identifier: GO:0010996
Synonyms: response to sound; response to sound stimulus
Parent terms: is a response to mechanical stimulus
Child terms with annotated genes: auditory behavior (6)
